# GO0007268 synaptic transmission

Organism: Rattus norvegicus
Source: miEAA, miRWalk GO mature

microRNAs (10):
rno-miR-132-3p, rno-miR-181a-5p, rno-miR-29a-3p, rno-miR-29b-3p, rno-miR-29c-3p, rno-miR-327, rno-miR-328a-3p, rno-miR-34a-5p, rno-miR-7a-5p, rno-miR-92a-3p
